Organism: Drosophila melanogaster
Source: Alliance of Genome Resources disease annotations
Evidence codes: IEA electronic annotation

Associated genes (1):
- kek4 (kekkon 4): implicated via orthology, IEA based on SLITRK6 (Hsa)

Disease: high myopia-sensorineural deafness syndrome
A syndrome characterized by severe myopia and moderate to profound, bilateral, progressive sensorineural hearing loss that has material basis in homozygous or compound heterozygous mutation in the SLITRK6 gene on chromosome 13q31.1.
Identifier: DOID:0111628
Synonyms: deafness and myopia; deafness and myopia syndrome; DFNMYP
Parent terms: is a autosomal recessive disease; is a sensorineural hearing loss; is a syndrome; is a High Myopia; is a Deafness
